Organism: Homo sapiens
Source: Human Phenotype Ontology gene annotations

Genes with this phenotype in their diseases (56):
- IFT56 (intraflagellar transport 56): biliary, renal, neurologic, and skeletal syndrome (OMIM:619534, 2/6)
- ALG5 (ALG5 dolichyl-phosphate beta-glucosyltransferase): Autosomal dominant polycystic kidney disease (ORPHA:730, very frequent)
- FAN1 (FANCD2 and FANCI associated nuclease 1): karyomegalic interstitial nephritis (OMIM:614817)
- MRPS7 (mitochondrial ribosomal protein S7): combined oxidative phosphorylation deficiency 34 (OMIM:617872, 1/2)
- HPRT1 (hypoxanthine phosphoribosyltransferase 1): Hypoxanthine guanine phosphoribosyltransferase partial deficiency (ORPHA:79233, occasional)
- SLC4A1 (solute carrier family 4 member 1 (Diego blood group)): autosomal dominant distal renal tubular acidosis (OMIM:179800, 1/18)
- APRT (adenine phosphoribosyltransferase): adenine phosphoribosyltransferase deficiency (OMIM:614723, 1/1)
- PAX2 (paired box 2): renal coloboma syndrome (OMIM:120330, 1/1)
- CD46 (CD46 molecule): atypical hemolytic-uremic syndrome with MCP/CD46 anomaly (OMIM:612922)
- SEC61A1 (SEC61 translocon subunit alpha 1): hyperuricemic nephropathy, familial juvenile type 4 (OMIM:617056, 6/6)
- WDR19 (WD repeat domain 19): asphyxiating thoracic dystrophy 5 (OMIM:614376, 1/1)
- HBB (hemoglobin subunit beta): Sickle cell anemia (ORPHA:232, occasional)
- ADAMTS13 (ADAM metallopeptidase with thrombospondin type 1 motif 13): congenital thrombotic thrombocytopenic purpura (OMIM:274150)
- CCND1 (cyclin D1): Multiple myeloma (ORPHA:29073, frequent)
- TREX1 (three prime repair exonuclease 1): Retinal vasculopathy with cerebral leukoencephalopathy and systemic manifestations (ORPHA:247691, frequent)
- C1GALT1C1 (C1GALT1 specific chaperone 1): hemolytic uremic syndrome, atypical, 8, with rhizomelic short stature (OMIM:301110, 1/1)
- IFT140 (intraflagellar transport 140): Autosomal dominant polycystic kidney disease (ORPHA:730, very frequent); Cranioectodermal dysplasia 5 (OMIM:621180, 2/2)
- PLD4 (phospholipase D family member 4): Systemic Lupus Erythematosus 18 (OMIM:621369, 3/3)
- C3 (complement C3): atypical hemolytic-uremic syndrome with C3 anomaly (OMIM:612925)
- FLT1 (fms related receptor tyrosine kinase 1): Preeclampsia (ORPHA:275555, very rare)
- CFH (complement factor H): hemolytic uremic syndrome, atypical, susceptibility to, 1 (OMIM:235400)
- NEK8 (NIMA related kinase 8): Autosomal dominant polycystic kidney disease (ORPHA:730, very frequent)
- COQ7 (coenzyme Q7, hydroxylase): primary coenzyme Q10 deficiency 8 (OMIM:616733)
- ELP1 (elongator acetyltransferase complex subunit 1): Riley-Day syndrome (OMIM:223900)
- ALG8 (ALG8 alpha-1,3-glucosyltransferase): ALG8-congenital disorder of glycosylation (OMIM:608104, 2/2)
- SLC41A1 (solute carrier family 41 member 1): nephronophthisis-like nephropathy 2 (OMIM:619468, 2/2)
- TMEM260 (transmembrane protein 260): structural heart defects and renal anomalies syndrome (OMIM:617478, 3/3)
- STOX1 (storkhead box 1): Preeclampsia (ORPHA:275555, very rare)
- CLDN16 (claudin 16): renal hypomagnesemia 3 (OMIM:248250, 6/6)
- ALG9 (ALG9 alpha-1,2-mannosyltransferase): Autosomal dominant polycystic kidney disease (ORPHA:730, very frequent)
- CFI (complement factor I): atypical hemolytic-uremic syndrome with I factor anomaly (OMIM:612923)
- MUC1 (mucin 1, cell surface associated): tubulointerstitial kidney disease, autosomal dominant, 2 (OMIM:174000)
- CORIN (corin, serine peptidase): Preeclampsia (ORPHA:275555, very rare)
- BICC1 (BicC family RNA binding protein 1): Autosomal dominant polycystic kidney disease (ORPHA:730, very frequent)
- HNF1B (HNF1 homeobox B): renal cysts and diabetes syndrome (OMIM:137920, frequent)
- EEFSEC (eukaryotic elongation factor, selenocysteine-tRNA specific): neurodevelopmental disorder with progressive spasticity and brain abnormalities (OMIM:621102, 1/1)
- NPHP1 (nephrocystin 1): Senior-Loken syndrome 1 (OMIM:266900, 2/8)
- PKD1 (polycystin 1, transient receptor potential channel interacting): Autosomal dominant polycystic kidney disease (ORPHA:730, very frequent)
- CPT2 (carnitine palmitoyltransferase 2): carnitine palmitoyl transferase II deficiency, neonatal form (OMIM:608836, 1/1)
- DNAJB11 (DnaJ heat shock protein family (Hsp40) member B11): Autosomal dominant polycystic kidney disease (ORPHA:730, very frequent)
- GANAB (glucosidase II alpha subunit): Autosomal dominant polycystic kidney disease (ORPHA:730, very frequent)
- CFB (complement factor B): atypical hemolytic-uremic syndrome with B factor anomaly (OMIM:612924)
- CFHR3 (complement factor H related 3): hemolytic uremic syndrome, atypical, susceptibility to, 1 (OMIM:235400)
- DBH (dopamine beta-hydroxylase): Dopamine beta-hydroxylase deficiency (ORPHA:230, frequent)
- CFHR1 (complement factor H related 1): hemolytic uremic syndrome, atypical, susceptibility to, 1 (OMIM:235400)
- UMOD (uromodulin): familial juvenile hyperuricemic nephropathy type 1 (OMIM:162000, 50/57)
- PSKH1 (protein serine kinase H1): cholestasis, progressive familial intrahepatic, 13 (OMIM:620962, 1/1)
- SLC4A2 (solute carrier family 4 member 2): osteopetrosis, autosomal recessive 9 (OMIM:620366, 1/1)
- PKD2 (polycystin 2, transient receptor potential cation channel): polycystic kidney disease 2 (OMIM:613095, 1/7); Autosomal dominant polycystic kidney disease (ORPHA:730, very frequent)
- CTNS (cystinosin, lysosomal cystine transporter): Juvenile nephropathic cystinosis (ORPHA:411634, occasional)
- THBD (thrombomodulin): atypical hemolytic-uremic syndrome with thrombomodulin anomaly (OMIM:612926)
- CC2D2A (coiled-coil and C2 domain containing 2A): COACH Syndrome 2 (OMIM:619111, 1/1)
- INVS (inversin): nephronophthisis 2 (OMIM:602088)
- SLC22A12 (solute carrier family 22 member 12): hypouricemia, renal 1 (OMIM:220150, 1/2)
- HOXA13 (homeobox A13): hand-foot-genital syndrome (OMIM:140000, 1/1)
- MLIP (muscular LMNA interacting protein): myopathy with myalgia, increased serum creatine kinase, and with or without episodic rhabdomyolysis 1 (OMIM:620138, 7/7)

Genes in whose patients this phenotype was looked for and not seen (5):
- COQ4 (coenzyme Q4): neonatal encephalomyopathy-cardiomyopathy-respiratory distress syndrome (OMIM:616276, 0/6)
- ATP6V1B1 (ATPase H+ transporting V1 subunit B1): renal tubular acidosis, distal, 2, with progressive sensorineural hearing loss (OMIM:267300, 0/7)
- CTNS : ocular cystinosis (OMIM:219750, 0/4)
- EHHADH (enoyl-CoA hydratase and 3-hydroxyacyl CoA dehydrogenase): Fanconi renotubular syndrome 3 (OMIM:615605, 0/11)
- SEC61A1 : immunodeficiency, common variable, 15 (OMIM:620670, 0/5)

Phenotype: Elevated circulating creatinine concentration
An increased amount of creatinine in the blood.
Identifier: HP:0003259
Synonyms: Elevated creatinine; Elevated serum creatinine; High blood creatinine level; Increased creatinine; Increased serum creatinine
Parent terms: is a Azotemia; is a Abnormal circulating creatinine concentration
